# membrane fusion (GO:0061025)

Organism: Drosophila melanogaster
Source: FlyEnrichr library GO Biological Process GeneRIF
Set type: genes linked to the term through PubMed papers that mention both

Genes (11):
- spz3 (spatzle 3)
- 192347
- arm (armadillo)
- Ykt6 (YKT6 v-SNARE)
- pix (pixie)
- scrib (scribble)
- Rab2 (Rab2)
- Nrx-1 (Neurexin 1)
- Col4a1 (Collagen type IV alpha 1)
- Syt1 (Synaptotagmin 1)
- atl (atlastin)
